# MP_ABNORMAL_HAIR_FOLLICLE_MORPHOLOGY

Organism: Mus musculus
Source: MSigDB 2026.2.Mm, Mammalian Phenotype Ontology

any structural anomaly of the invagination of the epidermis from which the hair shaft develops

Members (146):
Ncoa6, Plcd1, Lmna, En1, Bcl2, Slc27a4, Ppp2r5a, Aars1, Ksr1, Edar, Lama5, Bmp7, Cyp26b1, Ercc2, Lbr, Gsdma3, Enpp1, Akt1, Lrig1, Pds5a, Scd1, Igf1r, Cst6, Cers4, Lhx2,
Lef1, Trpv3, Mitf, St14, Trps1, B4galt1, Gab1, Pkp3, Fzd6, Sgk3, Sav1, Fgf20, Mpv17, Sp6, Cbs, Lgr4, Far2, Elovl3, Foxe1, Ass1, Raf1, Edaradd, Dsg4, Kl, Sfn,
Tmem79, Fbxo11, Gk5, Prickle1, Bmal1, Igf1, Ctsl, Lyst, Cd109, Xpc, Adam17, Ctnnb1, Itgb2, Trex1, Pfkl, Pygo2, Kdm7a, Mysm1, Mir205, Pex3, Trp63, Tgfa, Lrp4, Ryr1, Sox18,
Card14, Hr, Dsc1, Tm9sf4, Myo5a, Celsr1, Pnn, Mta2, Foxn1, Grhl1, Ngfr, Eda, Fgfr2, Acp2, Tmprss6, Rela, Itgb6, Asl, Atr, Liph, Acer1, Adamts2, Chuk, Brca1, Zmpste24,
Krt75, Egfr, Fa2h, Ahr, Herc3, Sharpin, Gorab, Rhbdf2, Lncpint, Tyr, Zdhhc13, Vdr, Ets2, Twist2, Irf6, Nedd4, Prss8, Cdsn, Oat, Traf6, Shh, Adamts20, Krt71, Cd34, Cisd2,
Spink5, Ppard, Sox10, Fig4, Mpzl3, Gata3, Stag1, Fgf10, Zdhhc21, Awat2, Nog, Ift27, Itpa, Cask, Slc30a4, Runx2, Cux1, Krt25, Dsg3, Tal1, Krt17

Exact source: MP:0000377
